Compound: ZM 336372
Species: Homo sapiens
Database: DSigDB
Evidence: ChEMBL activity

Targets (5):
- CYP1A2 (cytochrome P450 family 1 subfamily A member 2): AC50 1258.93 nM
- CYP3A4 (cytochrome P450 family 3 subfamily A member 4): AC50 2511.89 nM; Potency 2511.9 nM
- EHMT2 (euchromatic histone lysine methyltransferase 2): Potency 14125.4 nM
- HSD17B10 (hydroxysteroid 17-beta dehydrogenase 10): Potency 31622.8 nM
- TP53 (tumor protein p53): Potency 7943.3 nM; Potency 12589.3 nM
